Organism: Homo sapiens
Source: Rat Genome Database Pathway Ontology annotations
Evidence codes: EXP inferred from experiment

Genes annotated directly: EXP from SMPDB (60):
ATP2A2, FXYD2, ADRB1, KCND3, KCNJ2, MYLK, KCNE2, CACNA1H, KCNJ11, CACNA1C, ATP1A3, SNTB1, HCN4, KCNQ1, TNNI2, TNNT3, SNTA1, ATP1B2, KCNA5, CACNA2D2, PLN, KCNJ8, KCNJ4, KCNE1, TPM1,
ABCC9, ATP1B1, PRKACA, KCNK1, ATP1A4, SLC8A1, ATP1B4, KCNH2, ITPR1, SNTB2, AGTR1, CHRM2, TPM2, TNNC1, KCNJ3, CALM1, SCN5A, TNNC2, ALG10B, CACNA1G, DLG1, KCNJ5, TNNI1, TNNI3, RYR2,
ABCC8, ATP1B3, TNNT2, PRKAR1A, ATP1A2, KCNIP2, PLCB1, CACNB1, TNNT1, ATP1A1

Pathway: sotalol pharmacodynamics pathway
The pathway of sotalol-target interaction and of the biochemical or physiological responses to drug. The drug is non-selective blocker of adrenergic receptor beta 1 and beta 2. Genetic variations can cause differences in the response of the organism to the drug.
Identifier: PW:0001829
Parent terms: is a sotalol drug pathway
